microRNA set: P00051 TCA cycle
Species: Mus musculus
Database: miEAA, miRWalk Pathways mature

microRNAs (1):
mmu-miR-541-5p
